# mercury ion transport

Organism: Sus scrofa
Source: Gene Ontology annotations
Aspect: biological process
Evidence codes: IEA electronic annotation

The directed movement of mercury (Hg) ions into, out of or within a cell, or between cells, by means of some agent such as a transporter or pore.

Genes annotated directly (1):
- SLC39A8 (solute carrier family 39 member 8): involved in, IEA

Identifier: GO:0015694
Synonyms: mercury transport
Parent terms: is a transition metal ion transport; is a monoatomic cation transmembrane transport; part of detoxification of mercury ion
